Organism: Homo sapiens
Source: Gene Ontology annotations
Aspect: biological process
Evidence codes: IDA direct assay

Genes annotated directly (2):
- VEGFA (vascular endothelial growth factor A): involved in, IDA (occurs in endothelial cell of umbilical vein) PMID:26598555
- BMP6 (bone morphogenetic protein 6): involved in, IDA (occurs in endothelial cell of umbilical vein) PMID:26598555

GO term: negative regulation of adherens junction organization
Any process that stops, prevents or reduces the frequency, rate or extent of adherens junction organization.
Identifier: GO:1903392
Synonyms: down regulation of adherens junction assembly and maintenance; down regulation of adherens junction organisation; down regulation of adherens junction organization; down-regulation of adherens junction assembly and maintenance; down-regulation of adherens junction organisation; down-regulation of adherens junction organization
Parent terms: is a negative regulation of cellular component organization; is a regulation of adherens junction organization
Regulates: negatively regulates adherens junction organization
